TG(14:1(9Z)/22:5(4Z,7Z,10Z,13Z,16Z)/22:6(4Z,7Z,10Z,13Z,16Z,19Z))
Homo sapiens, Harmonizome dataset HMDB Metabolites of Enzymes

Link: http://www.hmdb.ca/metabolites/HMDB48251
Set type: metabolite
Association: protein-metabolite associations by manual literature curation
Measurement: association by literature curation

Genes (34):
APOA1, APOA4, APOA5, APOB, APOC3, APOE, CD36, CEL, CES1, CETP, CPT1A, CPT1B, CPT2, DGAT1, DGAT2, LIPA, LIPC, LIPE, LIPF, LIPG, LPL, MGLL, MOGAT1, MOGAT2, MOGAT3,
MTTP, P4HB, PLB1, PNLIP, PNLIPRP1, PNLIPRP2, PNPLA3, PNPLA4, SLC27A1
